long-chain fatty acid import into cell (GO:0044539)
Mus musculus, miEAA, GO Annotations indirect mature

microRNAs (19):
mmu-miR-1195 mmu-miR-1199-5p mmu-miR-15a-5p mmu-miR-201-5p mmu-miR-26a-5p mmu-miR-29a-3p mmu-miR-3082-5p mmu-miR-3089-5p mmu-miR-340-5p mmu-miR-3473c mmu-miR-362-5p mmu-miR-501-5p mmu-miR-665-3p mmu-miR-706 mmu-miR-7a-5p mmu-miR-804 mmu-miR-883a-3p mmu-miR-883a-5p mmu-miR-883b-3p
